Joubert syndrome with oculorenal defect
Homo sapiens, GenCC gene-disease validity submissions

Identifier: MONDO:0009480

Genes (7):
- CC2D2A (coiled-coil and C2 domain containing 2A): supportive (autosomal recessive, Orphanet) PMID:20301500
- CEP290 (centrosomal protein 290): supportive (autosomal recessive, Orphanet) PMID:20301500 PMID:20615230
- TMEM138 (transmembrane protein 138): supportive (autosomal recessive, Orphanet) PMID:22282472
- TMEM216 (transmembrane protein 216): supportive (autosomal recessive, Orphanet) PMID:20301500
- TMEM231 (transmembrane protein 231): supportive (autosomal recessive, Orphanet) PMID:20301500 PMID:23012439
- TMEM237 (transmembrane protein 237): supportive (autosomal recessive, Orphanet) PMID:20301500 PMID:22152675
- ZNF423 (zinc finger protein 423): supportive (autosomal recessive, Orphanet) PMID:22863007
